Organism: Homo sapiens
Source: Harmonizome dataset HMDB Metabolites of Enzymes
Set type: metabolite
Association: protein-metabolite associations by manual literature curation
Measurement: association by literature curation

Genes (34):
APOA1, APOA4, APOA5, APOB, APOC3, APOE, CD36, CEL, CES1, CETP, CPT1A, CPT1B, CPT2, DGAT1, DGAT2, LIPA, LIPC, LIPE, LIPF, LIPG, LPL, MGLL, MOGAT1, MOGAT2, MOGAT3,
MTTP, P4HB, PLB1, PNLIP, PNLIPRP1, PNLIPRP2, PNPLA3, PNPLA4, SLC27A1

Set: TG(20:0/18:4(6Z,9Z,12Z,15Z)/18:4(6Z,9Z,12Z,15Z))
Link: http://www.hmdb.ca/metabolites/HMDB46121
